intracellular mRNA localization
Homo sapiens, Gene Ontology annotations

Any process in which mRNA is transported to, or maintained in, a specific location within the cell.

Identifier: GO:0008298
Synonyms: establishment and maintenance of intracellular RNA localization; intracellular mRNA localisation; mRNA localization, intracellular
Parent terms: is a RNA localization
Child terms with annotated genes: mRNA localization resulting in post-transcriptional regulation of gene expression (2)
Aspect: biological process
Evidence codes: IBA biological aspect of ancestor; IDA direct assay; IEA electronic annotation; NAS non-traceable author statement

Genes annotated directly (5):
- BICD1 (BICD cargo adaptor 1): involved in, NAS PMID:9367685
- KIF5C (kinesin family member 5C): involved in, IEA
- QKI (QKI, KH domain containing RNA binding): involved in, IDA PMID:37379838
- STAU1 (staufen double-stranded RNA binding protein 1): involved in, IBA
- STAU2 (staufen double-stranded RNA binding protein 2): involved in, IBA

Further genes annotated to more specific terms (2):
ZNF385A, MEX3D
